Kinase: DSTYK (dual serine/threonine and tyrosine protein kinase)
Species: Homo sapiens
Database: KEA3, GTEx.coexp library
Content: genes co-expressed with the kinase across GTEx samples

Co-expressed genes (300):
AAK1, AASDHPPT, ACSL6, ACTL6B, ADAM22, ADD2, ADGRB3, AMER3, AMIGO1, AMPH, ANK2, ANKRD46, ANKS1B, AP3B2, APBA1, APBA2, APBB1, APC2, ASIC1, ASIC2, ASTN1, ATL1, ATP2B2, ATP2B3, ATP6V0A1,
ATP6V1G2, ATP9A, B4GALNT1, BEND6, BMERB1, BOLA3-DT, BRINP1, BSN, C14orf132, CA10, CACNA1B, CACNB4, CACNG2, CACNG7, CADM2, CADM3, CALM1, CALN1, CAMK2B, CAMSAP2, CAMTA1, CCSAP, CDH10, CDH18, CDK5R1,
CELF4, CELF5, CEND1, CEP15, CLASP1, CLASP2, CLCN4, CLIP3, CLSTN1, CLVS1, CLVS2, CNKSR2, CNTN1, CORO2B, CPT1C, CRTC1, CTXN2, DIRAS2, DLG2, DNAJC6, DNM1, DNM3, DOCK3, DPP6, DYNC1H1,
DYNC1I1, EFR3B, EID2B, ELAVL3, ELMOD1, FAIM2, FAM131B, FAM168A, FAM168B, FAM171A2, FAM234B, FAM241B, FBXO45, FOXRED2, FRRS1L, FSD1, GABRA1, GABRB2, GABRG2, GALNT13, GARNL3, GDAP1, GDAP1L1, GDI1, GDPD1,
GLRB, GNG3, GOLGA7B, GPM6A, GPR12, GPR137C, GPR158, GPRASP2, GPRASP3, GPRIN1, GRIA2, GRIA4, GRIK2, HACE1, HDHD2, HMGCLL1, HPCAL4, HTR5A, HTR5A-AS1, ICA1L, INA, INPP5F, IQSEC2, IQSEC3, JAKMIP2,
JPH4, KBTBD6, KCNA1, KCNA2, KCND2, KCNIP4, KCNJ9, KCNQ2, KCTD2, KCTD8, KIAA0319, KIAA0408, KIAA0513, KIF1B, KIF3A, KIF3C, KIF5C, KLC1, KLC2, KRT222, LANCL2, LHFPL4, LINC00641, LINC01963, LINC02693,
LRRC4B, LRRTM2, LSAMP, LZTS3, MAGEE1, MAGEE2, MAP1B, MAP2K4, MAP6D1, MAPK8IP2, MAPK9, MAPRE3, MAPT, MBLAC2, MICU3, MLLT11, MOAP1, MRFAP1L1, MTCL3, MTMR7, MTMR9, MYO5A, MYT1L, NALCN, NAP1L2,
NAP1L3, NAPB, NDRG3, NDRG4, NDST3, NFIX, NKIRAS1, NMNAT2, NRXN2, NSF, NUDCD3, OIP5-AS1, OLFM3, OPCML, PABPC1L2A, PABPC1L2B, PAK5, PCDHA1, PCLO, PDPK1, PDZD7, PELI3, PFN2, PHYHIP, PIK3C3,
PITHD1, PNMA8A, POLR3F, POU6F1, PPM1H, PPP1R3F, PPP2R2C, PREPL, PRKACB, PRNP, PRRT1, PSD3, PTPRD, PURG, RALYL, RASGRF1, RBSN, REEP2, RGS7, RIMS1, RIPPLY2, RIT2, RTN1, RTN3, RTN4,
RUFY2, RUNDC3B, SALL2, SAMD14, SCAMP1, SCAMP5, SCN2B, SCN3A, SCRN1, SEPTIN3, SERINC1, SEZ6L, SH3GL2, SLC12A5, SLC35F3, SLC4A10, SLC7A14, SLC9A6, SMIM13, SMIM18, SNAP25, SNAP25-AS1, SNAP91, SPOCK1, SPOCK2,
SPTAN1, SPTBN4, SRGAP3, STMN2, STX1B, STXBP1, SV2A, SV2B, SVOP, SYNGR1, SYNJ1, SYP, SYT11, SYT3, SYT4, SYT9, TCEAL7, TEF, TERF2, TERF2IP, THAP10, THRA, TMEM240, TMEM59L, TNKS,
TPPP, TRAPPC6B, TRIM23, TRIM46, TRIM9, TSPAN5, TSPYL1, TSPYL4, TTBK1, TTC7B, TUBB4A, TULP4, UBQLN2, USP22, VAMP2, VPS26B, VPS50, VSTM2B, WASF3, WDR47, WDR7, ZBTB41, ZFYVE9, ZNF25, ZNF285
